# Zfp120

Organism: Mus musculus
Source: miEAA, miRTarBase mature

microRNAs (4):
mmu-miR-129-5p, mmu-miR-190a-5p, mmu-miR-19b-3p, mmu-miR-361-5p
